sodium benzoate
Homo sapiens, DSigDB

Evidence: text mining of abstracts

Genes named with it (37):
- CYP2C8 (cytochrome P450 family 2 subfamily C member 8): PMID 22496396, 22496396, 22496396, 22496396, 21785971, 21785971
- SHBG (sex hormone binding globulin): PMID 23631755, 23631755, 24089054, 21458638, 20564560, 19828879
- SNRPB (small nuclear ribonucleoprotein polypeptides B and B1): PMID 22417741, 22354382, 20962393, 21621813, 23002620
- KCNQ2 (potassium voltage-gated channel subfamily Q member 2): PMID 22366417, 22081395, 22458947, 20545743, 24493567, 22447903
- HBB (hemoglobin subunit beta): PMID 21301711, 22230931, 20506690, 21416337, 24055467
- PON2 (paraoxonase 2): PMID 22994801, 21118365, 21123122, 23228932, 23893804
- AATF (apoptosis antagonizing transcription factor): PMID 24733024, 22960160, 21505234, 22209637, 22172310
- ACIN1 (apoptotic chromatin condensation inducer 1): PMID 22677522, 20222075, 21316060, 21520760, 19945708
- SLC7A1 (solute carrier family 7 member 1): PMID 21796215, 24576660, 21621212, 22071172, 22071172, 23583298
- ESR1 (estrogen receptor 1): PMID 20554186, 19857554, 24805361, 22727545, 22944517
- LDHA (lactate dehydrogenase A): PMID 24279421, 23124217, 20450906, 21416338, 24280423, 22876067
- NPPB (natriuretic peptide B): PMID 22005466, 20007513, 22134006, 23258331, 20832772
- TXN (thioredoxin): PMID 22354328, 22307885, 22733411, 23889602, 23064972
- TYR (tyrosinase): PMID 24274310, 22579419, 22494841, 21256757, 23122098, 22164018
- BBS9 (Bardet-Biedl syndrome 9): PMID 24914596, 23597906, 24631710, 21748972, 22594567, 21316060
- CDT1 (chromatin licensing and DNA replication factor 1): PMID 23305391, 23305391, 23913539, 23913539, 21867772, 24316435
- MPO (myeloperoxidase): PMID 23333407, 21584968, 21466042, 19787435, 22894109, 23334282
- CYLD (CYLD lysine 63 deubiquitinase): PMID 22897953, 21271683, 22211143, 24019291, 24887234, 24757966
- CASP3 (caspase 3): PMID 22460088, 24692713, 23786587, 21645153, 21538933, 19922491
- ATP1B1 (ATPase Na+/K+ transporting subunit beta 1): PMID 23487303, 20047908, 22700553, 23716880, 23716880
- INS (insulin): PMID 23124668, 22381357, 20615069, 20506690, 23371517, 24863085
- SLC25A20 (solute carrier family 25 member 20): PMID 24900875, 20450906, 24457093, 23217961, 22927238, 24661872
- KSR1 (kinase suppressor of ras 1): PMID 23529860, 23482309, 24506719, 19666811, 19671710, 22843719
- CXCR1 (C-X-C motif chemokine receptor 1): PMID 21589428, 24156776, 20149280, 22667571, 21459966, 22339283
- GCH1 (GTP cyclohydrolase 1): PMID 22242182, 24553202, 24386001, 24822045, 23639362
- PRDX2 (peroxiredoxin 2): PMID 21628921, 21700663, 21315195, 20726777, 21867772, 20389130
- F3 (coagulation factor III, tissue factor): PMID 22582921, 23199480, 23199480, 24718303, 22230931
- PHETA1 (PH domain containing endocytic trafficking adaptor 1): PMID 22112827, 24929523, 23635000, 20695608, 19969449, 21775073
- CYGB (cytoglobin): PMID 23694939, 24314266, 23775850, 19787435, 22695988, 23258535
- CFB (complement factor B): PMID 24977644, 20458415, 23880442, 24170071, 24723201, 24618894
- CLCN3 (Cl-/H+ antiporter 3): PMID 22168445, 21115901, 22496242, 23546740, 21792908, 20130208
- IL6 (interleukin 6): PMID 22906971, 24850797, 23632365, 21801469, 23666007, 23399843
- ATP8A2 (ATPase phospholipid transporting 8A2): PMID 20501031, 23247110, 22349526, 20047908, 22584143, 21036874
- SLC26A1 (solute carrier family 26 member 1): PMID 22387379, 23676913, 20832936, 23228932, 23228932
- KRT6B (keratin 6B): PMID 22133760, 20846140, 22755535, 21310654, 23658554
- PTPN1 (protein tyrosine phosphatase non-receptor type 1): PMID 24185377, 20452766, 22381357, 21111404, 23126191
- TAS2R62P (taste 2 receptor member 62, pseudogene): PMID 24423554, 20521334, 23156699, 21761108, 21672639, 19212808
